Gene set: Fetal edema
Species: Homo sapiens
Database: Enrichr library Rare Diseases GeneRIF Gene Lists
Set type: genes associated with a disease
Resource: https://www.ncbi.nlm.nih.gov/gene/about-generif

Genes (51):
CHRNA1, ADAM12, FLT4, HBB, ACE, PIEZO1, NPPB, MT-TE, EDNRA, HBA2, RASA1, MRPS22, PTPN11, SEC23B, PRF1, FLT1, CTSA, PTHLH, CCBE1, GATA5, GADD45A, RAF1, CBL, RIT1, ERCC5,
FGFR3, EPO, RBM38, TALDO1, SLC4A1, HOXA13, PGF, GUSB, SCN5A, NEU1, CANT1, BDKRB2, TGDS, PMM2, SOX18, FOXC2, CHRND, SHOC2, UNC13D, GBA1, KLF1, CALCA, KCNN4, HBA1, EPHB4,
ALG8
